Compound: OSM-S-55
Species: Homo sapiens
Database: Probes & Drugs

Targets (4):
- NPC1 (NPC intracellular cholesterol transporter 1): biochemical pActivity 5.45
- RORC (RAR related orphan receptor C): biochemical pActivity 4.95
- MEN1 (menin 1): biochemical pActivity 4.5
- KMT2A (lysine methyltransferase 2A): biochemical pActivity 4.5
